# autosomal dominant intellectual developmental disorder 76

Organism: Homo sapiens
Source: Rat Genome Database disease ontology annotations
Evidence codes: IAGP association of genotype and phenotype

An autosomal dominant intellectual developmental disorder that is characterized by developmental delay, mildly to severely impaired intellectual development with speech and language deficits, and autism and that has material basis in heterozygous mutation in the MARK2 gene on chromosome 11q13.

Genes annotated directly (1):
- MARK2 (microtubule affinity regulating kinase 2): IAGP from ClinVar; IAGP from OMIM; IAGP from ClinVar PMID:25741868; 1 more

Identifier: DOID:0081468
Synonyms: INTELLECTUAL DEVELOPMENTAL DISORDER, AUTOSOMAL DOMINANT 76; obsolete autosomal dominant intellectual developmental disorder 76
Parent terms: is a autosomal dominant intellectual developmental disorder
